Disease: Tropical Spastic Paraparesis
Species: Homo sapiens
Database: DisGeNET, all sources
UMLS: C0030481
Class: Disease or Syndrome

Score 0.1 to 0.3 (3):
- ZEB1 (zinc finger E-box binding homeobox 1)
- THBS1 (thrombospondin 1)
- ATF7IP (activating transcription factor 7 interacting protein)

Score below 0.1, mostly text-mined (85):
- CNTN2 (contactin 2)
- HLA-DRB1 (major histocompatibility complex, class II, DR beta 1)
- HBZ (hemoglobin subunit zeta)
- TNF (tumor necrosis factor)
- IFNL3 (interferon lambda 3)
- SERPINH1 (serpin family H member 1)
- IL15 (interleukin 15)
- FOXP3 (forkhead box P3)
- HLA-C (major histocompatibility complex, class I, C)
- IL2 (interleukin 2)
- IL10 (interleukin 10)
- ERVK-32 (endogenous retrovirus group K member 32, envelope)
- ACAN (aggrecan)
- CD9 (CD9 molecule)
- CD27 (CD27 molecule)
- CDKN2A (cyclin dependent kinase inhibitor 2A)
- CDKN2D (cyclin dependent kinase inhibitor 2D)
- CCR4 (C-C motif chemokine receptor 4)
- CTAG1B (cancer/testis antigen 1B)
- CX3CR1 (C-X3-C motif chemokine receptor 1)
- F9 (coagulation factor IX)
- GATA3 (GATA binding protein 3)
- HLA-E (major histocompatibility complex, class I, E)
- HLA-G (major histocompatibility complex, class I, G)
- HNRNPA1 (heterogeneous nuclear ribonucleoprotein A1)
- HPRT1 (hypoxanthine phosphoribosyltransferase 1)
- HRES1 (HTLV-1 related endogenous sequence (pseudogene))
- IFNB1 (interferon beta 1)
- IFNG (interferon gamma)
- IL2RA (interleukin 2 receptor subunit alpha)
- IL2RB (interleukin 2 receptor subunit beta)
- IL6 (interleukin 6)
- IL6R (interleukin 6 receptor)
- CXCR1 (C-X-C motif chemokine receptor 1)
- CXCR2 (C-X-C motif chemokine receptor 2)
- IL17A (interleukin 17A)
- CXCL10 (C-X-C motif chemokine ligand 10)
- IRF4 (interferon regulatory factor 4)
- ISG20 (interferon stimulated exonuclease gene 20)
- KIR2DS1 (killer cell immunoglobulin like receptor, two Ig domains and short cytoplasmic tail 1)
- KIR3DL2 (killer cell immunoglobulin like receptor, three Ig domains and long cytoplasmic tail 2)
- KLRC1 (killer cell lectin like receptor C1)
- KLRD1 (killer cell lectin like receptor D1)
- MMP9 (matrix metallopeptidase 9)
- NFKB1 (nuclear factor kappa B subunit 1)
- NFKBIA (NFKB inhibitor alpha)
- PPP2R2C (protein phosphatase 2 regulatory subunit Bgamma)
- PTHLH (parathyroid hormone like hormone)
- PTPN13 (protein tyrosine phosphatase non-receptor type 13)
- RAB4A (RAB4A, member RAS oncogene family)
- REG1A (regenerating family member 1 alpha)
- RELA (RELA proto-oncogene, NF-kB subunit)
- CCL1 (C-C motif chemokine ligand 1)
- SELL (selectin L)
- SYT1 (synaptotagmin 1)
- TRBV20OR9-2 (T cell receptor beta variable 20/OR9-2 (non-functional))
- TGFB1 (transforming growth factor beta 1)
- UCHL1 (ubiquitin C-terminal hydrolase L1)
- VDR (vitamin D receptor)
- VEGFA (vascular endothelial growth factor A)
- CDR3 (Cerebellar degeneration-related autoantigen-3)
- CFLAR (CASP8 and FADD like apoptosis regulator)
- TMED2 (transmembrane p24 trafficking protein 2)
- TPPP (tubulin polymerization promoting protein)
- CHP1 (calcineurin like EF-hand protein 1)
- KLRK1 (killer cell lectin like receptor K1)
- FLVCR1 (FLVCR choline and heme transporter 1)
- ERVW-1 (endogenous retrovirus group W member 1, envelope)
- IL22 (interleukin 22)
- NCKIPSD (NCK interacting protein with SH3 domain)
- IL23A (interleukin 23 subunit alpha)
- AHI1 (Abelson helper integration site 1)
- IL21 (interleukin 21)
- ERVK-6 (endogenous retrovirus group K member 6, envelope)
- GORASP1 (golgi reassembly stacking protein 1)
- WNK1 (WNK lysine deficient protein kinase 1)
- RBM45 (RNA binding motif protein 45)
- NRSN1 (neurensin 1)
- CTAG1A (cancer/testis antigen 1A)
- HNRNPA1P10 (heterogeneous nuclear ribonucleoprotein A1 pseudogene 10)
- KLRC4-KLRK1 (KLRC4-KLRK1 readthrough)
- ERVK-20 (endogenous retrovirus group K member 20)
- ERVK-18 (endogenous retrovirus group K member 18)
- H3P13 (H3 histone pseudogene 13)
- H3P19 (H3 histone pseudogene 19)
